WAY-381545
Homo sapiens, Probes & Drugs

Targets (10):
- KDM4E (lysine demethylase 4E): biochemical pActivity 4.45
- MEN1 (menin 1): biochemical pActivity 4.45
- SMN1 (survival of motor neuron 1, telomeric): biochemical pActivity 4.45
- LMNA (lamin A/C): biochemical pActivity 4.8
- HPGD (15-hydroxyprostaglandin dehydrogenase): biochemical pActivity 4.4
- HTT (huntingtin): biochemical pActivity 4.45
- KMT2A (lysine methyltransferase 2A): biochemical pActivity 4.45
- NPSR1 (neuropeptide S receptor 1): biochemical pActivity 5.3
- MAPT (microtubule associated protein tau): biochemical pActivity 5.0
- GAA (alpha glucosidase): biochemical pActivity 4.55
